# PMC3081520__F2

Organism: Homo sapiens
Source: Harmonizome dataset PFOCR Pathway Figure Associations 2024
Set type: pathway
Association: protein-pathway associations extracted from figures in published literature
Measurement: association by literature curation

Autophagy in cigarette smoke-induced chronic obstructive pulmonary disease (Pathway Figure Optical Character Recognition, )

Genes (8):
LAMP2 MTOR ULK1 RAB7A ATG14 ALG12 BECN1 ATG5

Study: PMC3081520
Link: https://pfocr.wikipathways.org/figures/PMC3081520__F2.html
